Organism: Danio rerio
Source: FishEnrichr library WikiPathways 2018
Set type: genes taking part in a curated pathway

Genes (27):
adra1aa, adra1ba, adra1d, adra2a, adra2b, adra2c, adrb1, adrb3a, chrm2a, chrm3a, chrm3b, chrm4a, chrm5a, drd1b, drd3, hrh1, hrh2b, htr1aa, htr1b, htr1d, htr1e, htr1fa, htr2b, htr4, htr5aa,
htr6, htr7a

Gene set: Monoamine GPCRs WP1389
